Organism: Dictyostelium discoideum
Source: Gene Ontology annotations
Aspect: molecular function
Evidence codes: IEA electronic annotation

Genes annotated directly (1):
- argB (N-acetylglutamate kinase): enables, IEA

Further genes annotated to more specific terms (1):
- argJ (N-acetylglutamate synthetase)

GO term: L-amino-acid N-acetyltransferase activity
Catalysis of the reaction: acetyl-CoA + a L-amino acid = CoA + an N-acetyl-L-amino-acid. In some cases other acetyl containing molecules can be used as donor.
Identifier: GO:0140085
Parent terms: is a amino acid acyltransferase activity
Child terms with annotated genes: L-glutamate N-acetyltransferase activity, acting on acetyl-CoA as donor (1); L-glutamate N-acetyltransferase activity, acting on acetyl-L-ornithine as donor (1)
